Copper iModulon
Escherichia coli K-12 MG1655, iModulonDB, dataset modulome

Regulator: CusR/CueR/HprR
Function: Copper/silver sensing and export
Category: Metal Homeostasis
Overlap with the known regulon: precision 73%, recall 89%
Method: independent component analysis of an RNA expression compendium
Expression variance explained: 1.08%

Member genes:
- cueO (b0123): cuprous oxidase/multicopper oxidase with role in copper homeostasis [Secondary metabolites biosynthesis, transport, and catabolism]
- copA (b0484): Cu(+) exporting P-type ATPase [Inorganic ion transport and metabolism]
- cusS (b0570): sensory histidine kinase CusS [Signal transduction mechanisms]
- cusR (b0571): DNA-binding transcriptional activator CusR [Transcription]
- cusC (b0572): copper/silver export system outer membrane channel [Cell wall/membrane/envelope biogenesis]
- cusF (b0573): copper/silver export system periplasmic binding protein [Function unknown]
- cusB (b0574): copper/silver export system membrane fusion protein [Cell wall/membrane/envelope biogenesis]
- cusA (b0575): copper/silver export system RND permease [Inorganic ion transport and metabolism]
- pheP (b0576): phenylalanine:H(+) symporter PheP [Inorganic ion transport and metabolism]
- hprS (b1968): sensory histidine kinase HprS [Signal transduction mechanisms]
- hprR (b1969): DNA-binding transcriptional dual regulator HprR [Transcription]
